Organism: Drosophila melanogaster
Source: FlyBase metabolic pathways

Members (5):
CG11200, CG7840, Dhdds, Dolk, Tango14

Pathway: Dolichyl phosphate biosynthesis (DOLPB)
Identifier: FBgg0002151
Parent terms: subgroup of Glycoconjugate metabolism (GLYCJM)
